# 6-phosphofructokinase complex

Organism: Candidozyma auris
Source: Gene Ontology annotations
Aspect: cellular component
Evidence codes: IEA electronic annotation

A protein complex that possesses 6-phosphofructokinase activity; homodimeric, homooctameric, and allosteric homotetrameric forms are known.

Genes annotated directly (2):
- CJI97_004371: part of, IEA
- CJI97_005012: part of, IEA

Identifier: GO:0005945
Parent terms: is a transferase complex, transferring phosphorus-containing groups; part of cytosol
